Phenotype: vegetative growth: decreased (cadmium(2+))
Species: Saccharomyces cerevisiae S288C
Database: Saccharomyces Genome Database phenotype annotations
Parent terms: is a vegetative growth: decreased

Genes whose perturbation gives this phenotype (1):
- ZRT2 (low-affinity Zn(2+) transporter ZRT2): null, classical genetics, decreased growth in the presence of Cd2+, relative to wt PMID:26999708
